# spermatogenic failure 63

Organism: Danio rerio
Source: Alliance of Genome Resources disease annotations
Evidence codes: IEA electronic annotation

A spermatogenic failure characterized by male infertility due to severe oligozoospermia with markedly reduced progressive sperm motility that has material basis in homozygous or compound heterozygous mutation in the RPL10L gene on chromosome 14q21.2.

Associated genes (1):
- rpl10 (ribosomal protein L10): implicated via orthology, IEA based on RPL10L (Hsa)

Identifier: DOID:0112356
Synonyms: SPGF63
Parent terms: is a autosomal recessive disease; is a spermatogenic failure
